microRNA set: detection of chemical stimulus involved in sensory perception of taste (GO:0050912)
Species: Homo sapiens
Database: miEAA, GO Annotations indirect mature

microRNAs (1):
- hsa-miR-335-5p
